microRNA set: GGUCUGU
Species: Mus musculus
Database: miEAA, miRBase Seed family mature

microRNAs (2):
- mmu-miR-5106
- mmu-miR-6897-3p
